# protein localization to endosome

Organism: Xenopus tropicalis
Source: Gene Ontology annotations
Aspect: biological process
Evidence codes: IBA biological aspect of ancestor

A process in which a protein is transported to, or maintained in, a location within an endosome.

Genes annotated directly (3):
- arf6 (ADP-ribosylation factor 6): involved in, IBA
- arf6.2 (ADP-ribosylation factor 6): involved in, IBA
- washc2c (WASH complex subunit 2C): involved in, IBA

Identifier: GO:0036010
Synonyms: protein localisation in endosome; protein localization in endosome
Parent terms: is a protein localization to organelle
